Therapeutic Target Database, successful target

Drugs by highest clinical status
Approved: Tavaborole (inhibitor)
Phase 2: GSK-2251052 (inhibitor)
Phase 1: AN-2718 (inhibitor)

Function: Catalyzes the chemical reaction: ATP + L-leucine + Trna = AMP + diphosphate + L-leucyl-tRNALeu
EC number: EC 6.1.1.4
Class: Carbon-oxygen ligase
Synonyms: Leucyl-tRNA synthetase; Leucine--tRNA ligase; LeuRS
Gene: Stap-coc leuS
Target: Staphylococcus Leucyl-tRNA synthetase (Stap-coc leuS)
